dermatomyositis
Saccharomyces cerevisiae S288C, Alliance of Genome Resources disease annotations

A myositis that results in inflammation located in muscle or located in skin where a skin rash is often seen prior to the onset of muscle weakness. The disease may result from either a viral infection or an autoimmune reaction.

Identifier: DOID:10223
Synonyms: dermatopolymyositis; polymyositis-dermatomyositis; polymyositis with skin involvement
Parent terms: is a polymyositis; is a skin disease; is a connective tissue disease
Evidence codes: IEA electronic annotation; ISS sequence or structural similarity

Associated genes (2):
- MLH2 (mismatch repair protein MLH2): implicated via orthology, IEA based on PMS1 (Hsa)
- ALA1 (alanine--tRNA ligase): implicated, ISS based on AARS1 (Hsa) PMID:7761427
